# GOMF__2E_ENOYL_COA_HYDRATASE_ACTIVITY

Organism: Mus musculus
Source: MSigDB 2026.2.Mm, GO molecular function

(2E)-enoyl-CoA hydratase activity

Members (5):
Hacd1, Hacd2, Hacd3, Hacd4, Hsd17b4

Exact source: GO:0080023
